Compound: SB 243213
Species: Homo sapiens
Database: Probes & Drugs

Targets (5):
- CYP2C9 (cytochrome P450 family 2 subfamily C member 9): biochemical pActivity 4.64
- HTR2A (5-hydroxytryptamine receptor 2A): antagonist; biochemical pActivity 6.8; cellular pActivity 6.8
- HTR2B (5-hydroxytryptamine receptor 2B): antagonist; biochemical pActivity 7.0; cellular pActivity 7.0
- HTR2C (5-hydroxytryptamine receptor 2C): antagonist; biochemical pActivity 9.0; cellular pActivity 9.07
- HTR6 (5-hydroxytryptamine receptor 6): biochemical pActivity 6.18
